GO term: sodium ion import across plasma membrane
Species: Xenopus tropicalis
Database: Gene Ontology annotations
Description: The directed movement of sodium ions from outside of a cell, across the plasma membrane and into the cytosol.
Identifier: GO:0098719
Synonyms: sodium import; sodium ion import into cell
Parent terms: is a sodium ion transmembrane transport; is a inorganic cation import across plasma membrane
Aspect: biological process
Evidence codes: IBA biological aspect of ancestor; IEA electronic annotation

Genes annotated directly (1):
- scn5a (sodium channel, voltage gated, type V alpha subunit): acts upstream of or within, IEA

Genes annotated directly: involved in, IBA (9):
slc9a5, slc9a1, slc9a7, slc9a9, slc9a2, slc9a6, slc9a2l, slc9a4, slc9a3
